Gene set: sumo1
Organism: Homo sapiens
Source: Harmonizome dataset GeneRIF Biological Term Annotations
Set type: biological term
Association: gene-biological term associations from literature-supported statements describing functions of genes
Measurement: association by literature curation
small ubiquitin-like modifier 1. This gene encodes a protein that is a member of the SUMO (small ubiquitin-like modifier) protein family. It functions in a manner similar to ubiquitin in that it is bound to target proteins as part of a post-translational modification system. However, unlike ubiquitin which targets proteins for degradation, this protein is involved in a variety of cellular processes, such as nuclear transport, transcriptional regulation, apoptosis, and protein stability. It is not active until the last four amino acids of the carboxy-terminus have been cleaved off. Several pseudogenes have been reported for this gene. Alternate transcriptional splice variants encoding different isoforms have been characterized. [provided by RefSeq, Jul 2008] (NCBI Entrez Gene Database, 7341)

Genes (83):
- ARNT (aryl hydrocarbon receptor nuclear translocator)
- ATXN3 (ataxin 3)
- BACE1 (beta-secretase 1)
- BRCA1 (BRCA1 DNA repair associated)
- CDKN1A (cyclin dependent kinase inhibitor 1A)
- CDKN2A (cyclin dependent kinase inhibitor 2A)
- CEBPA (CCAAT enhancer binding protein alpha)
- CENPC (centromere protein C)
- CREB1 (cAMP responsive element binding protein 1)
- CRH (corticotropin releasing hormone)
- CYBB (cytochrome b-245 beta chain)
- DLX3 (distal-less homeobox 3)
- DNM1 (dynamin 1)
- DNMT3B (DNA methyltransferase 3 beta)
- DPP9 (dipeptidyl peptidase 9)
- EGR1 (early growth response 1)
- ESR2 (estrogen receptor 2)
- FOS (Fos proto-oncogene, AP-1 transcription factor subunit)
- HDGF (heparin binding growth factor)
- HERC2 (HECT and RLD domain containing E3 ubiquitin protein ligase 2)
- HIPK2 (homeodomain interacting protein kinase 2)
- HMGN2 (high mobility group nucleosomal binding domain 2)
- HSF1 (heat shock transcription factor 1)
- IFIH1 (interferon induced with helicase C domain 1)
- IKBKG (inhibitor of nuclear factor kappa B kinase regulatory subunit gamma)
- JUN (Jun proto-oncogene, AP-1 transcription factor subunit)
- MAPK1 (mitogen-activated protein kinase 1)
- MAPT (microtubule associated protein tau)
- MBD1 (methyl-CpG binding domain protein 1)
- MDM2 (MDM2 proto-oncogene)
- MX1 (MX dynamin like GTPase 1)
- NCOA2 (nuclear receptor coactivator 2)
- NEDD8 (NEDD8 ubiquitin like modifier)
- NFKBIA (NFKB inhibitor alpha)
- NKX2-5 (NK2 homeobox 5)
- NOS1 (nitric oxide synthase 1)
- NR3C2 (nuclear receptor subfamily 3 group C member 2)
- NR5A2 (nuclear receptor subfamily 5 group A member 2)
- NUB1 (negative regulator of ubiquitin like proteins 1)
- NUMA1 (nuclear mitotic apparatus protein 1)
- PDC (phosducin)
- PGR (progesterone receptor)
- PIAS2 (protein inhibitor of activated STAT 2)
- PIAS4 (protein inhibitor of activated STAT 4)
- PLAGL1 (PLAG1 like zinc finger 1)
- PML (PML nuclear body scaffold)
- POU5F1 (POU class 5 homeobox 1)
- PTBP2 (polypyrimidine tract binding protein 2)
- PTEN (phosphatase and tensin homolog)
- RANBP2 (RAN binding protein 2)
- RANGAP1 (Ran GTPase activating protein 1)
- RARA (retinoic acid receptor alpha)
- RCOR1 (REST corepressor 1)
- RNF8 (ring finger protein 8)
- RORA (RAR related orphan receptor A)
- RPS3 (ribosomal protein S3)
- SAE1 (SUMO1 activating enzyme subunit 1)
- SAFB (scaffold attachment factor B)
- SALL1 (spalt like transcription factor 1)
- SENP1 (SUMO specific peptidase 1)
- SENP5 (SUMO specific peptidase 5)
- SENP6 (SUMO specific peptidase 6)
- SENP7 (SUMO specific peptidase 7)
- SMAD3 (SMAD family member 3)
- SMAD4 (SMAD family member 4)
- SNCA (synuclein alpha)
- SOX3 (SRY-box transcription factor 3)
- SRF (serum response factor)
- STAT1 (signal transducer and activator of transcription 1)
- SUMO1 (small ubiquitin like modifier 1)
- SUMO2 (small ubiquitin like modifier 2)
- SUMO3 (small ubiquitin like modifier 3)
- TBX22 (T-box transcription factor 22)
- TDG (thymine DNA glycosylase)
- TOP1 (DNA topoisomerase I)
- TOPORS (TOP1 binding arginine/serine rich protein, E3 ubiquitin ligase)
- TP53 (tumor protein p53)
- TP63 (tumor protein p63)
- UBE2I (ubiquitin conjugating enzyme E2 I)
- ZBTB16 (zinc finger and BTB domain containing 16)
- ZHX1 (zinc fingers and homeoboxes 1)
- ZMYM2 (zinc finger MYM-type containing 2)
- ZNF146 (zinc finger protein 146)
